# pre-autophagosomal structure (GO:0000407)

Organism: Saccharomyces cerevisiae
Source: YeastEnrichr library GO Cellular Component 2018
Set type: genes annotated to a Gene Ontology cellular component

Genes (32):
- SNX4 (Snx4p)
- ATG9 (autophagy protein ATG9)
- ATG12 (Atg12p)
- ATG7 (Atg7p)
- ATG19 (Atg19p)
- IRS4 (Irs4p)
- ATG38 (Atg38p)
- ATG21 (Atg21p)
- HRR25 (serine/threonine protein kinase HRR25)
- ATG20 (Atg20p)
- ATG2 (Atg2p)
- ATG11 (autophagy protein ATG11)
- VAM7 (Vam7p)
- ATG17 (protein kinase regulatory subunit ATG17)
- ATG8 (ubiquitin-like protein ATG8)
- TRS33 (Trs33p)
- ATG23 (Atg23p)
- ATG1 (serine/threonine protein kinase ATG1)
- ATG31 (Atg31p)
- ATG14 (Atg14p)
- VPS30 (beclin 1)
- ATG18 (phosphoinositide binding protein ATG18)
- TRS85 (Trs85p)
- VPS34 (phosphatidylinositol 3-kinase VPS34)
- ATG3 (Atg3p)
- ATG27 (Atg27p)
- TAX4 (Tax4p)
- ATG16 (Atg16p)
- ATG5 (Atg5p)
- ATG13 (serine/threonine protein kinase regulatory subunit ATG13)
- YPT1 (Rab family GTPase YPT1)
- ATG29 (Atg29p)
